PMC6332930 F2
Homo sapiens, Enrichr library PFOCR Pathways 2023

Study: PMC6332930
Set type: genes read from a pathway figure of a published paper
Resource: https://pfocr.wikipathways.org/

Genes (15):
- IFNAR1 (interferon alpha and beta receptor subunit 1)
- IFNAR2 (interferon alpha and beta receptor subunit 2)
- IFNGR1 (interferon gamma receptor 1)
- IFNGR2 (interferon gamma receptor 2)
- IFNLR1 (interferon lambda receptor 1)
- IRF2 (interferon regulatory factor 2)
- IRF5 (interferon regulatory factor 5)
- IRF7 (interferon regulatory factor 7)
- IRF8 (interferon regulatory factor 8)
- IRF9 (interferon regulatory factor 9)
- JAK1 (Janus kinase 1)
- JAK2 (Janus kinase 2)
- STAT1 (signal transducer and activator of transcription 1)
- STAT2 (signal transducer and activator of transcription 2)
- TYK2 (tyrosine kinase 2)
